# dystonia 12

Organism: Mus musculus
Source: Alliance of Genome Resources disease annotations
Evidence codes: IEA electronic annotation

A dystonia that is characterized by asymmetric dystonia and parkinsonism with abrupt onset in young adulthood that has material basis in autosomal dominant inheritance of heterozygous mutation in the gene encoding the alpha-3 subunit of the N,K-ATPase (ATP1A3) on chromosome 19q13.

Associated genes (2):
- Atp1a3 (ATPase, Na+/K+ transporting, alpha 3 polypeptide): implicated via orthology, IEA based on ATP1A3 (Hsa), atp1a3b (Dre)
- Pla2g6 (phospholipase A2, group VI): implicated via orthology, IEA based on PLA2G6 (Hsa)

Identifier: DOID:0090056
Synonyms: DYT12; rapid-onset dystonia-parkinsonism; RDP; TASK-SPECIFIC MOVEMENT DISORDER
Parent terms: is a autosomal dominant disease; is a dystonia
